cardiac jelly development
Bos taurus, Gene Ontology annotations

The process whose specific outcome is the progression of cardiac jelly over time, from its formation to the mature structure. The cardiac jelly is an acellular gelatinous matrix secreted by the myocardium and plays a central role in the septation of the heart.

Identifier: GO:1905072
Synonyms: heart cardiac jelly development
Parent terms: is a tissue development; is a animal gross anatomical part developmental process; part of heart development
Aspect: biological process
Evidence codes: IEA electronic annotation

Genes annotated directly (1):
- TBX2 (T-box transcription factor 2): involved in, IEA
